# phosphorus metabolism disease

Organism: Homo sapiens
Source: DISEASES (Jensen lab), knowledge channel; confidence from 1 to 5

Disorders in the processing of phosphorus in the body: its absorption, transport, storage, and utilization.

Genes annotated directly: confidence 5, MedlinePlus (6):
CLCN5 DMP1 ENPP1 FGF23 PHEX SLC34A3

Further genes annotated to more specific terms (5):
GALNT3, KL, PGAP2, PIGO, PIGV

Identifier: DOID:2485
Synonyms: disorder of phosphorus metabolism; phosphorus disorder; phosphorus metabolism disorder
Parent terms: is a disease of metabolism; is a mineral metabolism disease
Child terms with annotated genes: hypophosphatemia (6); hyperphosphatemia (3); hyperphosphatasia with impaired intellectual development syndrome (3)
